Organism: Bos taurus
Source: Gene Ontology annotations
Aspect: biological process
Evidence codes: IBA biological aspect of ancestor; IEA electronic annotation

Genes annotated directly (7):
- KAT6A (lysine acetyltransferase 6A): involved in, IEA
- ZFPM1 (zinc finger protein, FOG family member 1): involved in, IEA
- TET2 (tet methylcytosine dioxygenase 2): involved in, IBA; IEA
- CSF2 (colony stimulating factor 2): involved in, IBA
- CEBPA (CCAAT enhancer binding protein alpha): involved in, IEA; IBA
- CEBPE (CCAAT enhancer binding protein epsilon): involved in, IBA
- KAT8 (lysine acetyltransferase 8): involved in, IEA

Further genes annotated to more specific terms (114):
- HBZ (hemoglobin subunit zeta)
- FARP2 (FERM, ARH/RhoGEF and pleckstrin domain protein 2)
- SLC25A38 (solute carrier family 25 member 38)
- CDIN1 (CDAN1 interacting nuclease 1)
- BAP1 (BRCA1 associated deubiquitinase 1)
- IL31RA (interleukin 31 receptor A)
- LYAR (Ly1 antibody reactive)
- TNFSF11 (TNF superfamily member 11)
- CCN4 (cellular communication network factor 4)
- PLEK2 (pleckstrin 2)
- JAK2 (Janus kinase 2)
- GATA2 (GATA binding protein 2)
- IL33R (interleukin 33 receptor)
- SOCS1 (suppressor of cytokine signaling 1)
- CIB1 (calcium and integrin binding 1)
- CDK5RAP3 (CDK5 regulatory subunit associated protein 3)
- SH2B3 (SH2B adaptor protein 3)
- CASP3 (caspase 3)
- CD4 (CD4 molecule)
- OCSTAMP (osteoclast stimulatory transmembrane protein)
- HBG (hemoglobin, gamma)
- HBE4 (hemoglobin, beta, epsilon 4)
- HEATR3 (HEAT repeat containing 3)
- G6PD (glucose-6-phosphate dehydrogenase)
- NR3C1 (nuclear receptor subfamily 3 group C member 1)
- NRROS (negative regulator of reactive oxygen species)
- KMT2E (lysine methyltransferase 2E (inactive))
- THPO (thrombopoietin)
- TYROBP (transmembrane immune signaling adaptor TYROBP)
- MXRA7 (matrix remodeling associated 7)
- NEMP1 (nuclear envelope integral membrane protein 1)
- DMTN (dematin actin binding protein)
- UFL1 (UFM1 specific ligase 1)
- FAM174C (family with sequence similarity 174 member C)
- VPS54 (VPS54 subunit of GARP complex)
- WDR1 (WD repeat domain 1)
- IL4 (interleukin 4)
- DCSTAMP (dendrocyte expressed seven transmembrane protein)
- MYH9 (myosin heavy chain 9)
- CAMK4 (calcium/calmodulin dependent protein kinase IV)
- CSF1R (colony stimulating factor 1 receptor)
- IREB2 (iron responsive element binding protein 2)
- BATF2 (basic leucine zipper ATF-like transcription factor 2)
- NCKAP1L (NCK associated protein 1 like)
- THOC5 (THO complex subunit 5)
- SMIM1 (small integral membrane protein 1)
- SNX10 (sorting nexin 10)
- CDKN2B (cyclin dependent kinase inhibitor 2B)
- MPIG6B (megakaryocyte and platelet inhibitory receptor G6b)
- QKI (QKI, KH domain containing RNA binding)
- HBA (hemoglobin, alpha 2)
- KIT (KIT proto-oncogene, receptor tyrosine kinase)
- SRP54 (signal recognition particle 54)
- E1BAP8
- VPS33B (VPS33B late endosome and lysosome associated)
- PRTN3 (proteinase 3)
- PIP4K2A (phosphatidylinositol-5-phosphate 4-kinase type 2 alpha)
- TUBB1 (tubulin beta 1 class VI)
- HBM (hemoglobin subunit mu)
- KCNQ1 (potassium voltage-gated channel subfamily Q member 1)
- GATA1 (GATA binding protein 1)
- BATF (basic leucine zipper ATF-like transcription factor)
- MAF (MAF bZIP transcription factor)
- KDM1A (lysine demethylase 1A)
- SH3PXD2A (SH3 and PX domains 2A)
- MEF2C (myocyte enhancer factor 2C)
- ATP5IF1 (ATP synthase inhibitory factor subunit 1)
- LYN (LYN proto-oncogene, Src family tyrosine kinase)
- TRAF6 (TNF receptor associated factor 6)
- RXRA (retinoid X receptor alpha)
- BCL6 (BCL6 transcription repressor)
- SLC4A2 (solute carrier family 4 member 2)
- SBNO2 (strawberry notch homolog 2)
- LEF1 (lymphoid enhancer binding factor 1)
- ABCB10 (ATP binding cassette subfamily B member 10)
- EPO (erythropoietin)
- PTPRJ (protein tyrosine phosphatase receptor type J)
- HBE2 (globin, beta, epsilon 2)
- AHSP (alpha hemoglobin stabilizing protein)
- GAB2 (GRB2 associated binding protein 2)
- UCP2 (uncoupling protein 2)
- JAGN1 (jagunal homolog 1)
- HBB (hemoglobin, beta)
- MYB (MYB proto-oncogene, transcription factor)
- E1B863
- RCOR1 (REST corepressor 1)
- TNFRSF11A (TNF receptor superfamily member 11a)
- SIRT1 (sirtuin 1)
- CSF3 (colony stimulating factor 3)
- IFNG (interferon gamma)
- CD81 (CD81 molecule)
- LOC107131172 (hemoglobin fetal subunit beta-like)
- SLC25A5 (solute carrier family 25 member 5)
- LBR (lamin B receptor)
- CEBPG (CCAAT enhancer binding protein gamma)
- F2RL1 (F2R like trypsin receptor 1)
- MED1 (mediator complex subunit 1)
- GATA3 (GATA binding protein 3)
- SLC1A5 (solute carrier family 1 member 5)
- BMP4 (bone morphogenetic protein 4)
- TFRC (transferrin receptor)
- ARID3C (AT-rich interaction domain 3C)
- IL15 (interleukin 15)
- CSF1 (colony stimulating factor 1)
- A0AAF6YQ55
- TAL1 (TAL bHLH transcription factor 1, erythroid differentiation factor)
- TCTA (T cell leukemia translocation altered)
- HSPA9 (heat shock protein family A (Hsp70) member 9)
- FLVCR1 (FLVCR choline and heme transporter 1)
- HBE1 (hemoglobin, epsilon 1)
- BLVRB (biliverdin reductase B)
- UBA5 (ubiquitin like modifier activating enzyme 5)
- HCLS1 (hematopoietic cell-specific Lyn substrate 1)
- GPR183 (G protein-coupled receptor 183)

GO term: myeloid cell differentiation
The process in which a relatively unspecialized myeloid precursor cell acquires the specialized features of any cell of the myeloid leukocyte, megakaryocyte, thrombocyte, or erythrocyte lineages.
Identifier: GO:0030099
Parent terms: is a cell differentiation; part of hemopoiesis
Child terms with annotated genes: myeloid leukocyte differentiation (60); thrombocyte differentiation (1); erythrocyte differentiation (49); megakaryocyte differentiation (16); platelet formation (7); myeloid cell development (30)
